# PMC2944409__F7

Organism: Homo sapiens
Source: Harmonizome dataset PFOCR Pathway Figure Associations 2024
Set type: pathway
Association: protein-pathway associations extracted from figures in published literature
Measurement: association by literature curation

Gene interaction sub-network of shortest connections to common targets for the 36 candidate regulatory genes obtained by global literature analysis (Pathway Studio 7.0, Ariadne Genomics Inc., Rockville MD) (Pathway Figure Optical Character Recognition, )

Genes (26):
ACTG2 AGT BCL2 CCL5 CCND1 CDH1 CXCR4 EGFR FN1 GJA1 ICAM1 MMP14 MMP2 MMP9 NEDD4 PRLR PRMT2 PRP4K PTGS2 THOC2 THY1 TIA1 TIMP1 TNF VCAM1
VEGFA

Study: PMC2944409
Link: https://pfocr.wikipathways.org/figures/PMC2944409__F7.html
